# SLC16A7

Organism: Homo sapiens
Source: miEAA, miRTarBase mature

microRNAs (12):
- hsa-miR-192-5p
- hsa-miR-20a-3p
- hsa-miR-215-5p
- hsa-miR-329-5p
- hsa-miR-4423-3p
- hsa-miR-4464
- hsa-miR-4729
- hsa-miR-4748
- hsa-miR-496
- hsa-miR-506-5p
- hsa-miR-759
- hsa-miR-892c-5p
